# developmental and epileptic encephalopathy 47

Organism: Rattus norvegicus
Source: Rat Genome Database disease ontology annotations
Evidence codes: ISO sequence orthology

A developmental and epileptic encephalopathy characterized by onset in the first days or weeks of life of intractable seizures, developmental regression after seizure onset, intellectual disability, and neurologic impairment that has material basis in heterozygous mutation in the FGF12 gene on chromosome 3q28.

Genes annotated directly (1):
- Fgf12 (fibroblast growth factor 12): ISO from OMIM; ISO from ClinVar PMID:25741868

Identifier: DOID:0080425
Synonyms: DEE47; early infantile epileptic encephalopathy 47; EIEE47
Parent terms: is a early infantile epileptic encephalopathy; is a autosomal dominant disease; is a developmental and epileptic encephalopathy
